Organism: Mus musculus
Source: miEAA, miRBase Cluster precursor

microRNAs (2):
- mmu-mir-212
- mmu-mir-132

microRNA set: chr11 75173388 75173747
